Organism: Mus musculus
Source: miEAA, miRWalk GO mature

microRNAs (1):
mmu-miR-9-5p

microRNA set: GO0035242 protein arginine omega n asymmetric methyltransferase activity
